Gene list: GOBP_HISTONE_MRNA_METABOLIC_PROCESS
Species: Homo sapiens
Database: MSigDB 2026.2.Hs, GO biological process
Description: histone mRNA metabolic process
Exact source: GO:0008334

Members (28):
SNRPD3, CSTF2, UPF1, LSM11, ZNF473, LSM1, EXOSC4, LSM10, NCBP1, CPSF3, MTPAP, NCBP2, CPSF2, SNRPE, SLBP, SSB, SNRPG, SNRPF, EXOSC10, SNRPB, XRN1, FIP1L1, ATM, TENT2, SYMPK,
DCP2, MBLAC1, TENT4B
